# Interstitial lung fibrosis

Organism: Homo sapiens
Source: Enrichr library DisGeNET
Set type: genes associated with a disease
Resource: https://www.disgenet.org

Genes (126):
ABCA3, ABCB1, ACE, ADAM17, ADAM19, ADM, ADRB1, AGT, AGTR2, AKT2, ALB, ALDH2, ANGPT1, ANGPT2, APOL1, AQP2, AQP3, ARHGEF7, ASCC1, BCL2, BGN, BMP4, BMP7, BSG, CABIN1,
CASP3, CASP4, CASP5, CCL2, CCL5, CCN2, CD40, CD44, CD68, CDKN2A, COL1A1, CXCL8, CXCR4, CYBB, CYP2E1, CYP3A5, DCN, DDIT3, DES, DMPK, EDN1, EGF, ENG, EPO, F2RL1,
FBN1, FCGR3A, FCGR3B, FGF2, FN1, FOXP3, GATA3, GDF1, HAVCR1, HGF, HIF1A, HMOX1, HSPA5, ICAM1, IDO1, IL10, IL10RA, IL17A, IL4, KLF5, KRT20, MAP2K4, MIR21, MIR29C, MMP7,
MMP9, MS4A1, MTOR, MUC1, MYOZ2, NCAM1, NES, NFATC1, NFKB1, NLRP3, NOS1, NPHS1, NPR1, NUDT6, PKD2, PLG, PPARG, REN, SAFB, SDC1, SEMA6A, SERPINA1, SERPINE1, SHROOM3, SIRT1,
SIRT3, SLC67A1, SMN1, SMN2, SNAI1, SPARC, SPP1, TAAR1, TGFB1, TGFB3, THBS2, TIMP1, TIMP2, TIMP4, TLR9, TM7SF2, TNC, TNF, TP53, TPM1, VCAN, VEGFA, VIM, VPS51, YAP1,
YY1AP1
